Organism: Drosophila melanogaster
Source: Alliance of Genome Resources curated wild-type expression

Genes expressed here (3):
- dsx (doublesex): (adult stage, in situ reporter) PMID:31612860; (pupal stage P6, immunohistochemistry) PMID:21886483; 1 more
- shg (shotgun): (adult stage, immunohistochemistry) PMID:19245550
- stan (starry night): (adult stage, immunohistochemistry) PMID:19245550

Structure: sex comb
A row of darkly pigmented, male specific chaetae located on the prothoracic metatarsal segment of the prothoracic leg. The number of chaetae (teeth) per sex comb varies between individuals, e.g.- Hannah-Alava and Stern report 10-13.
Identifier: FBbt:00004296
Synonyms: ctenidium; metatarsal comb
Parent terms: is a male-specific anatomical entity; is a sensillum row; part of metatarsus of male prothoracic leg
